response to water
Macaca mulatta, Gene Ontology annotations

Any process that results in a change in state or activity of a cell or an organism (in terms of movement, secretion, enzyme production, gene expression, etc.) as a result of a stimulus reflecting the presence, absence, or concentration of water.

Identifier: GO:0009415
Synonyms: response to water stimulus
Parent terms: is a response to acid chemical; is a response to abiotic stimulus; is a response to oxygen-containing compound
Child terms with annotated genes: response to hydrostatic pressure (4); cellular response to water stimulus (3)
Aspect: biological process
Evidence codes: IEA electronic annotation

Genes annotated directly (1):
- PKD2L1 (polycystin 2 like 1, transient receptor potential cation channel): involved in, IEA

Further genes annotated to more specific terms (4):
ATP2B4 PLEC PIK3CA PKD2
